Organism: Homo sapiens
Source: Harmonizome dataset DGIdb Drug Targets 2026
Set type: drug
Association: protein-drug associations by data aggregation and curation
Measurement: association by data aggregation

Genes (8):
PTGDR NR1H3 TBXA2R PTGFR PTGIR PTGDR2 HMGCR PTGER2

Gene list: LAROPIPRANT
Link: https://dgidb.org/results?searchType=drug&searchTerms=LAROPIPRANT
